Organism: Homo sapiens
Source: Harmonizome
Gene-disease associations curated from genetic association studies

## anemia, aplastic
Genes: GAR1, HLA-A, HLA-B, HLA-DQB1, HLA-DRB1, TERC

## cough;
A sudden, audible expulsion of air from the lungs through a partially closed glottis, preceded by inhalation. (Human Phenotype Ontology, HP_0012735)
Genes: TACR2

## biliary atresia
A cholestasis characterized by blockage of the ducts that carry bile from the liver to the gallbladder. (Human Disease Ontology, DOID_13608)
Genes: HLA-A, HLA-B, HLA-DRB1, ICAM1, MIF, XPNPEP1

## germinoma
A germ cell cancer that lacks histologic differentiation. It usually refers to a tumor in the brain. (Human Disease Ontology, DOID_3304)
Genes: DMRT1

## rheumatic diseases
Genes: HLA-DRB1, KLRC1, KLRC2, KLRD1, TPMT

## crohn's disease; ulcerative colitis; inflammatory bowel disease
disease cluster belonging to disease group immune (Genetic Association Database)
Genes: CD14, DLG5, NFKB1, NOD2, SLC22A4, SLC22A5

## arteriosclerosis; autoimmune diseases; coronary disease; coronary heart disease; hypertension; lupus erythematosus, systemic; systemic lupus erythematosus
disease cluster belonging to disease group cardiovascular (Genetic Association Database)
Genes: F5

## cerebrovascular disorders; coronary disease; coronary heart disease; diabetes mellitus type ii; diabetes mellitus, type 2; diabetic angiopathies; peripheral vascular diseases
disease cluster belonging to disease group cardiovascular (Genetic Association Database)
Genes: TNF

## chronic ulcerative colitis; colitis, ulcerative; colorectal neoplasms; crohn disease; crohn's disease; inflammatory bowel disease, nos; inflammatory bowel diseases
disease cluster belonging to disease group cancer (Genetic Association Database)
Genes: CCND1

## exophthalmos
An eye disease that is characterized by a bulging of the eye anteriorly out of the orbit. (Human Disease Ontology, DOID_9370)
Genes: APOE

## coronary stenosis
Genes: ABCA1, ACE, AGT, CETP, IL6

## apoplexy; coronary disease; coronary heart disease; diabetes mellitus type ii; diabetes mellitus, insulin-dependent; diabetes mellitus, type 1; diabetes mellitus, type 2; diabetic angiopathies; stroke
disease cluster belonging to disease group cardiovascular (Genetic Association Database)
Genes: MTHFR

## chronic ulcerative colitis; colitis, ulcerative; crohn disease; crohn's disease; hyperhomocysteinemia; inflammatory bowel disease, nos; inflammatory bowel diseases; thromboembolism
disease cluster belonging to disease group immune (Genetic Association Database)
Genes: MTHFR

## soft tissue sarcoma
Genes: GSTM1, GSTT1, TP53, XRCC1, XRCC2, XRCC3

## fertility
Genes: LIF, MDM2, MDM4, TP53, USP7

## biliary atresia; liver diseases; primary graft dysfunction
disease cluster belonging to disease group metabolic (Genetic Association Database)
Genes: CCR5

## skin neoplasms
Genes: HERC2, IRF4, MC1R, MDM2, SLC24A4, TP53

## hemophilia a; hemophilia b
disease cluster belonging to disease group hematological (Genetic Association Database)
Genes: HLA-A, HLA-B, HLA-C, HLA-DPB1, HLA-DQB1, HLA-DRB1

## respiratory sounds
Genes: ADRB2, GSTM1, GSTP1, IL13, IL4, MS4A2

## obesity; retinal vascular occlusion
disease cluster belonging to disease group metabolic (Genetic Association Database)
Genes: F2, F5, FGB, ITGB3, MTHFR, SERPINE1

## arrhythmias, cardiac;
Genes: KCNE1, KCNH2, KCNQ1, SCN5A

## pulmonary edema
Genes: HSPA1A, HSPA1B, HSPA1L, NOS3, SFTPA1, SFTPA2

## fetal akinesia
Decreases fetal activity associated with multiple joint contractures, facial anomalies and pulmonary hypoplasia. Ultrasound examination may reveal polyhydramnios, ankylosis, scalp edema, and decreased chest movements (reflecting pulmonary hypoplasia). (Human Phenotype Ontology, HP_0001989)
Genes: RYR1

## pheochromocytomas and paragangliomas
disease cluster belonging to disease group cancer (Genetic Association Database)
Genes: SDHB, SDHC, SDHD, VHL

## heroin dependence; substance-related disorders
disease cluster belonging to disease group chemdependency (Genetic Association Database)
Genes: CYP2D6

## autoimmune diseases; liver diseases; syndrome
disease cluster belonging to disease group immune (Genetic Association Database)
Genes: HLA-DRB1

## hemochromatosis; hypertriglyceridemia
disease cluster belonging to disease group hematological (Genetic Association Database)
Genes: HFE

## rheumatic fever; rheumatic heart disease
Genes: ACE, MASP2

## budd-chiari syndrome; myeloproliferative disorders
disease cluster belonging to disease group unknown (Genetic Association Database)
Genes: JAK2

## cardiomyopathy, dilated; dcm - dilated cardiomyopathy; disease progression
disease cluster belonging to disease group cardiovascular (Genetic Association Database)
Genes: APLN, APLNR


Collection: GAD Gene-Disease Associations
